Organism: Homo sapiens
Source: Harmonizome dataset GO Molecular Function Annotations 2015
Set type: molecular function

Genes (11):
NOCT, CNOT6L, PARN, CNOT1, CNOT7, CNOT2, PAN3, PAN2, CNOT6, PDE12, CNOT8

Set: poly(a)-specific ribonuclease activity
Catalysis of the exonucleolytic cleavage of poly(A) to 5'-AMP. (Gene Ontology, GO_0004535)
Link: http://amigo.geneontology.org/amigo/term/GO:0004535
